Organism: Mus musculus
Source: MSigDB 2026.2.Mm, Mammalian Phenotype Ontology

Members (44):
- Acta1 (actin alpha 1, skeletal muscle)
- Adam12 (ADAM metallopeptidase domain 12)
- Adgra1 (adhesion G protein-coupled receptor A1)
- Agpat2 (1-acylglycerol-3-phosphate O-acyltransferase 2)
- Amer1 (APC membrane recruitment 1)
- Arid5b (AT-rich interaction domain 5B)
- Arv1 (ARV1 homolog, fatty acid homeostasis modulator)
- Bscl2 (BSCL2 lipid droplet biogenesis associated, seipin)
- Cbl (Cbl proto-oncogene)
- Ccdc198 (coiled-coil domain containing 198)
- Cd36 (CD36 molecule)
- Cdkn1c (cyclin dependent kinase inhibitor 1C)
- Cebpa (CCAAT/enhancer binding protein alpha)
- Cebpb (CCAAT/enhancer binding protein beta)
- Clstn3 (calsyntenin 3)
- Cnot6l (CCR4-NOT transcription complex, subunit 6-like)
- Eprs1 (glutamyl-prolyl-tRNA synthetase 1)
- Fabp3 (fatty acid binding protein 3, muscle and heart)
- G0s2 (G0/G1 switch gene 2)
- Gcgr (glucagon receptor)
- Gnas (GNAS complex locus)
- Gpat3 (glycerol-3-phosphate acyltransferase 3)
- Gpr68 (G protein-coupled receptor 68)
- Lipa (lipase A, lysosomal acid type)
- Lnpep (leucyl/cystinyl aminopeptidase)
- Mark2 (MAP/microtubule affinity regulating kinase 2)
- Mark3 (MAP/microtubule affinity regulating kinase 3)
- Mlxipl (MLX interacting protein-like)
- Ncoa3 (nuclear receptor coactivator 3)
- Nipbl (NIPBL cohesin loading factor)
- Npy6r (neuropeptide Y receptor Y6)
- Pds5a (PDS5 cohesin associated factor A)
- Pds5b (PDS5 cohesin associated factor B)
- Plin1 (perilipin 1)
- Pnn (pinin)
- Pou3f2 (POU domain, class 3, transcription factor 2)
- Pparg (peroxisome proliferator activated receptor gamma)
- Prkg1 (protein kinase, cGMP-dependent, type I)
- Ptpn11 (protein tyrosine phosphatase, non-receptor type 11)
- Sik3 (SIK family kinase 3)
- Sra1 (steroid receptor RNA activator 1)
- Stag1 (STAG1 cohesin complex component)
- Taf7l (TATA-box binding protein associated factor 7 like)
- Zdhhc13 (zinc finger, DHHC domain containing 13)

Gene list: MP_DECREASED_BROWN_ADIPOSE_TISSUE_AMOUNT
reduced quantity of the thermogenic form of adipose tissue that is composed of brown adipocytes
Exact source: MP:0001780
